Organism: Homo sapiens
Source: DisGeNET, all sources
Class: Neoplastic Process

Score below 0.1, mostly text-mined (12):
SMUG1, ABCC6, CCND1, BRCA1, HRAS, KRAS, NFATC1, TP53, GDF15, RASSF1, TMEFF2, SALL3

Disease: Pelvic Neoplasms
UMLS: C0030793
